Disease: withdrawal disorder
Species: Caenorhabditis elegans
Database: Alliance of Genome Resources disease annotations
Description: A substance-related disorder that occurs upon the abrupt discontinuation/separation or a decrease in dosage of the intake of medications, recreational drugs, and alcohol.
Identifier: DOID:0060001
Synonyms: Drug Withdrawal Symptom; drug withdrawal symptoms; Substance Withdrawal Syndrome; Substance Withdrawal Syndromes; Withdrawal Symptom; withdrawal symptoms
Parent terms: is a substance-related disorder
Child terms with annotated genes: neonatal abstinence syndrome (41)
Evidence codes: IEA electronic annotation

Associated genes (82):
- egrh-2 (C2H2-type domain-containing protein): marker via orthology, IEA based on Egr1 (Rno)
- cyp-35B3 (CYtochrome P450 family): implicated via orthology, IEA based on CYP2C19 (Hsa)
- cmd-1 (Calmodulin;EF-hand domain-containing protein): implicated via orthology, IEA based on Calm1 (Rno), Calm2 (Rno), Calm3 (Rno)
- alg-2 (Protein argonaute-1): marker via orthology, IEA based on Ago2 (Rno)
- tph-1 (Biopterin-dependent aromatic amino acid hydroxylase family profile domain-containing protein): implicated via orthology, IEA based on TPH2 (Hsa)
- cyp-33B1 (CYtochrome P450 family): implicated via orthology, IEA based on CYP2C19 (Hsa)
- slo-1 (BK channel;Calcium-activated potassium channel slo-1): implicated via orthology, IEA based on slo (Dme)
- cyp-36A1 (putative cytochrome P450 CYP36A1): implicated via orthology, IEA based on CYP2C19 (Hsa)
- cyp-34A7 (CYtochrome P450 family): implicated via orthology, IEA based on CYP2C19 (Hsa)
- alg-1 (Protein argonaute-1): marker via orthology, IEA based on Ago2 (Rno)
- npr-6 (G-protein coupled receptors family 1 profile domain-containing protein): implicated via orthology, IEA based on NPY2R (Hsa)
- cyp-33A1 (CYtochrome P450 family): implicated via orthology, IEA based on CYP2C19 (Hsa)
- snf-11 (Transporter): marker via orthology, IEA based on Slc6a1 (Rno)
- glt-7 (Amino acid transporter): implicated via orthology, IEA based on Slc1a2 (Rno)
- cyp-34A9 (CYtochrome P450 family): implicated via orthology, IEA based on CYP2C19 (Hsa)
- cyp-23A1 (CYtochrome P450 family): implicated via orthology, IEA based on CYP2C19 (Hsa)
- tdo-2 (Tryptophan 2,3-dioxygenase): marker via orthology, IEA based on Tdo2 (Rno)
- osm-9 (Ion transport domain-containing protein): implicated via orthology, IEA based on Trpv1 (Rno)
- lin-42 (PAS domain-containing protein;Period protein homolog lin-42): marker via orthology, IEA based on PER1 (Hsa), PER2 (Hsa)
- glt-6 (Putative sodium-dependent excitatory amino acid transporter glt-6): implicated via orthology, IEA based on Slc1a2 (Rno)
- cyp-33C4 (CYtochrome P450 family): implicated via orthology, IEA based on CYP2C19 (Hsa)
- cyp-34A1 (CYtochrome P450 family): implicated via orthology, IEA based on CYP2C19 (Hsa)
- cyp-34A10 (CYtochrome P450 family): implicated via orthology, IEA based on CYP2C19 (Hsa)
- jmjd-2 (Lysine-specific demethylase 4): implicated via orthology, IEA based on KDM4C (Hsa)
- cyp-35C1 (CYtochrome P450 family): implicated via orthology, IEA based on CYP2C19 (Hsa)
- cyp-34A8 (CYtochrome P450 family): implicated via orthology, IEA based on CYP2C19 (Hsa)
- cyp-33C2 (CYtochrome P450 family): implicated via orthology, IEA based on CYP2C19 (Hsa)
- ser-1 (G-protein coupled receptors family 1 profile domain-containing protein): implicated via orthology, IEA based on HTR2A (Hsa), Htr2a (Rno) | marker via orthology, IEA based on Htr2a (Rno), Htr2c (Rno)
- npr-28 (G-protein coupled receptors family 1 profile domain-containing protein): implicated via orthology, IEA based on OPRM1 (Hsa); IEA based on OPRD1 (Hsa)
- cyp-35A2 (CYtochrome P450 family): implicated via orthology, IEA based on CYP2C19 (Hsa)
- lgc-37 (Ligand-Gated ion Channel): marker via orthology, IEA based on Gabra1 (Rno), Gabrg2 (Rno)
- cyp-34A5 (CYtochrome P450 family): implicated via orthology, IEA based on CYP2C19 (Hsa)
- npr-11 (Putative neuropeptide Y receptor 11): marker via orthology, IEA based on Npy1r (Rno)
- glt-1 (Excitatory amino acid transporter): implicated via orthology, IEA based on Slc1a2 (Rno)
- cyp-33C3 (CYtochrome P450 family): implicated via orthology, IEA based on CYP2C19 (Hsa)
- nmr-1 (LITAF domain-containing protein): marker via orthology, IEA based on Grin1 (Rno)
- tatn-1 (Tyrosine aminotransferase): marker via orthology, IEA based on Tat (Rno)
- cyp-33D1 (CYtochrome P450 family): implicated via orthology, IEA based on CYP2C19 (Hsa)
- cyp-33C5 (CYtochrome P450 family): implicated via orthology, IEA based on CYP2C19 (Hsa)
- cyp-33C12 (CYtochrome P450 family): implicated via orthology, IEA based on CYP2C19 (Hsa)
- glr-1 (Glutamate receptor 1): marker via orthology, IEA based on Gria1 (Rno) | implicated via orthology, IEA based on Gria1 (Rno)
- npr-24 (G-protein coupled receptors family 1 profile domain-containing protein): implicated via orthology, IEA based on OPRD1 (Hsa), Oprd1 (Rno), Oprk1 (Rno), Oprm1 (Rno); IEA based on OPRM1 (Hsa) | marker via orthology, IEA based on Oprk1 (Rno)
- acbp-1 (Acyl-CoA-binding protein homolog 1): marker via orthology, IEA based on Dbi (Rno)
- cyp-35D1 (putative cytochrome P450 cyp-35D1): implicated via orthology, IEA based on CYP2C19 (Hsa)
- hsp-90 (Heat shock protein 90): marker via orthology, IEA based on Hsp90aa1 (Rno)
- glr-3 (Glutamate receptor ionotropic, kainate glr-3): marker via orthology, IEA based on Gria1 (Rno) | implicated via orthology, IEA based on Gria1 (Rno)
- fkb-6 (peptidylprolyl isomerase): implicated via orthology, IEA based on FKBP5 (Hsa)
- ocr-4 (Ion transport domain-containing protein): implicated via orthology, IEA based on Trpv1 (Rno)
- cyp-33D3 (CYtochrome P450 family): implicated via orthology, IEA based on CYP2C19 (Hsa)
- dach-1 (CYtochrome P450 family): implicated via orthology, IEA based on CYP2C19 (Hsa)
- gcy-34 (Soluble guanylate cyclase gcy-34): marker via orthology, IEA based on Gucy1b1 (Rno)
- unc-25 (Glutamate decarboxylase;Glutamate decarboxylase 1): implicated via orthology, IEA based on GAD1 (Hsa) | marker via orthology, IEA based on Gad2 (Rno); IEA based on Gad1 (Rno)
- glr-2 (Glutamate receptor 2): implicated via orthology, IEA based on Gria1 (Rno) | marker via orthology, IEA based on Gria1 (Rno)
- cyp-35A1 (CYtochrome P450 family): implicated via orthology, IEA based on CYP2C19 (Hsa)
- cyp-35A4 (CYtochrome P450 family): implicated via orthology, IEA based on CYP2C19 (Hsa)
- lgc-36 (Ligand-Gated ion Channel): marker via orthology, IEA based on Gabra1 (Rno)
- cyp-33C8 (CYtochrome P450 family): implicated via orthology, IEA based on CYP2C19 (Hsa)
- cyp-35B1 (CYtochrome P450 family): implicated via orthology, IEA based on CYP2C19 (Hsa)
- cyp-35A3 (CYtochrome P450 family): implicated via orthology, IEA based on CYP2C19 (Hsa)
- glt-5 (Amino acid transporter): implicated via orthology, IEA based on Slc1a2 (Rno)
- egrh-1 (Early growth response factor homolog 1): marker via orthology, IEA based on Egr1 (Rno)
- cyp-33C7 (CYtochrome P450 family): implicated via orthology, IEA based on CYP2C19 (Hsa)
- cyp-33E1 (CYtochrome P450 family): implicated via orthology, IEA based on CYP2C19 (Hsa)
- cyp-35B2 (CYtochrome P450 family): implicated via orthology, IEA based on CYP2C19 (Hsa)
- cyp-34A6 (CYtochrome P450 family): implicated via orthology, IEA based on CYP2C19 (Hsa)
- cat-2 (Biopterin-dependent aromatic amino acid hydroxylase family profile domain-containing protein;Tyrosine 3-monooxygenase): marker via orthology, IEA based on Th (Rno)
- cyp-34A2 (CYtochrome P450 family): implicated via orthology, IEA based on CYP2C19 (Hsa)
- cyp-33E2 (CYtochrome P450 family): implicated via orthology, IEA based on CYP2C19 (Hsa)
- npr-12 (G-protein coupled receptors family 1 profile domain-containing protein): marker via orthology, IEA based on Npy1r (Rno)
- glt-3 (Putative sodium-dependent excitatory amino acid transporter glt-3): implicated via orthology, IEA based on Slc1a2 (Rno)
- mpk-1 (Mitogen-activated protein kinase mpk-1): implicated via orthology, IEA based on Mapk1 (Rno), Mapk3 (Rno)
- ocr-1 (ANK_REP_REGION domain-containing protein;Ion transport domain-containing protein): implicated via orthology, IEA based on Trpv1 (Rno)
- ser-2 (G-protein coupled receptors family 1 profile domain-containing protein;Tyramine receptor Ser-2): implicated via orthology, IEA based on HTR1A (Hsa)
- nmr-2 (Ionotropic glutamate receptor C-terminal domain-containing protein;PBPe domain-containing protein): marker via orthology, IEA based on Grin2a (Rno), Grin2b (Rno), Grin2c (Rno), Grin2d (Rno); IEA based on Grin2a (Rno), Grin2b (Rno)
- cyp-33C1 (CYtochrome P450 family): implicated via orthology, IEA based on CYP2C19 (Hsa)
- cyp-33C9 (CYtochrome P450 family): implicated via orthology, IEA based on CYP2C19 (Hsa)
- cyp-35A5 (CYtochrome P450 family): implicated via orthology, IEA based on CYP2C19 (Hsa)
- gcy-36 (Soluble guanylate cyclase gcy-36): marker via orthology, IEA based on Gucy1b1 (Rno)
- ser-4 (G-protein coupled receptors family 1 profile domain-containing protein): implicated via orthology, IEA based on HTR1A (Hsa)
- dop-1 (Dopamine receptor 1): marker via orthology, IEA based on Drd1 (Rno)
- cyp-33C11 (CYtochrome P450 family): implicated via orthology, IEA based on CYP2C19 (Hsa)
- cyp-33C6 (CYtochrome P450 family): implicated via orthology, IEA based on CYP2C19 (Hsa)

Further genes annotated to more specific terms (1):
- npr-32 (G-protein coupled receptors family 1 profile domain-containing protein)
